GO term: ATPase-coupled intramembrane lipid carrier activity
Species: Candidozyma auris
Database: Gene Ontology annotations
Description: Catalysis of the movement of lipids from one membrane leaflet to the other, driven by ATP hydrolysis. This includes flippases and floppases.
Identifier: GO:0140326
Parent terms: is a intramembrane lipid carrier activity; is a ATP-dependent activity
Aspect: molecular function
Evidence codes: IEA electronic annotation

Genes annotated directly: enables, IEA (5):
B9J08_004766, B9J08_000435, B9J08_004344, B9J08_000018, B9J08_002346
